GO term: positive regulation of mononuclear cell migration
Species: Homo sapiens
Database: Gene Ontology annotations
Description: Any process that increases the rate, frequency or extent of mononuclear cell migration. Mononuclear cell migration is the movement of a mononuclear cell within or between different tissues and organs of the body.
Identifier: GO:0071677
Synonyms: up regulation of mononuclear cell migration; up-regulation of mononuclear cell migration; upregulation of mononuclear cell migration
Parent terms: is a positive regulation of leukocyte migration; is a regulation of mononuclear cell migration
Regulates: positively regulates mononuclear cell migration
Child terms with annotated genes: positive regulation of monocyte chemotaxis (23); positive regulation of macrophage migration (26); positive regulation of lymphocyte migration (39); positive regulation of monocyte extravasation (5); positive regulation of dendritic cell chemotaxis (9)
Aspect: biological process
Evidence codes: IDA direct assay; IEA electronic annotation; NAS non-traceable author statement

Genes annotated directly (3):
- AIF1 (allograft inflammatory factor 1): involved in, IDA (occurs in peripheral blood mononuclear cell) PMID:24796669
- LGALS3 (galectin 3): involved in, IDA (occurs in mononuclear leukocyte) PMID:10925302; IEA
- TNF (tumor necrosis factor): involved in, NAS PMID:21319131

Genes annotated directly: involved in, IEA (4):
- LGALS9B (galectin 9B)
- LGALS9C (galectin 9C)
- LGALS9 (galectin 9)
- TGFB1 (transforming growth factor beta 1)

Further genes annotated to more specific terms (86):
- RTN4 (reticulon 4)
- P2RX4 (purinergic receptor P2X 4)
- ITGA4 (integrin subunit alpha 4)
- MADCAM1 (mucosal vascular addressin cell adhesion molecule 1)
- TMEM102 (transmembrane protein 102)
- P4HB (prolyl 4-hydroxylase subunit beta)
- CREB3 (cAMP responsive element binding protein 3)
- CXCL10 (C-X-C motif chemokine ligand 10)
- C3AR1 (complement C3a receptor 1)
- AGER (advanced glycosylation end-product specific receptor)
- ADAM10 (ADAM metallopeptidase domain 10)
- CX3CR1 (C-X3-C motif chemokine receptor 1)
- TNFRSF14 (TNF receptor superfamily member 14)
- WNK1 (WNK lysine deficient protein kinase 1)
- CMKLR1 (chemerin chemokine-like receptor 1)
- PYCARD (PYD and CARD domain containing)
- CCL20 (C-C motif chemokine ligand 20)
- IL34 (interleukin 34)
- SERPINE1 (serpin family E member 1)
- ITGB3 (integrin subunit beta 3)
- RARRES2 (retinoic acid receptor responder 2)
- CCL5 (C-C motif chemokine ligand 5)
- XCL1 (X-C motif chemokine ligand 1)
- MMP14 (matrix metallopeptidase 14)
- APP (amyloid beta precursor protein)
- RHOA (ras homolog family member A)
- STK39 (serine/threonine kinase 39)
- PLA2G7 (phospholipase A2 group VII)
- CCL21 (C-C motif chemokine ligand 21)
- MDK (midkine)
- OXSR1 (oxidative stress responsive kinase 1)
- THBS1 (thrombospondin 1)
- CXCL12 (C-X-C motif chemokine ligand 12)
- NEDD9 (neural precursor cell expressed, developmentally down-regulated 9)
- CD47 (CD47 molecule)
- ADAM17 (ADAM metallopeptidase domain 17)
- S100A7 (S100 calcium binding protein A7)
- AKIRIN1 (akirin 1)
- TNFSF18 (TNF superfamily member 18)
- MAPK1 (mitogen-activated protein kinase 1)
- WNT5A (Wnt family member 5A)
- CCL2 (C-C motif chemokine ligand 2)
- ABL2 (ABL proto-oncogene 2, non-receptor tyrosine kinase)
- MOSPD2 (motile sperm domain containing 2)
- JAM3 (junctional adhesion molecule 3)
- CCR1 (C-C motif chemokine receptor 1)
- FADD (Fas associated via death domain)
- ANO6 (anoctamin 6)
- CCR7 (C-C motif chemokine receptor 7)
- MAPK3 (mitogen-activated protein kinase 3)
- CXCL17 (C-X-C motif chemokine ligand 17)
- PDGFD (platelet derived growth factor D)
- CCL7 (C-C motif chemokine ligand 7)
- CSF1R (colony stimulating factor 1 receptor)
- S100A14 (S100 calcium binding protein A14)
- CALR (calreticulin)
- ADAM8 (ADAM metallopeptidase domain 8)
- P2RY12 (purinergic receptor P2Y12)
- PTK2B (protein tyrosine kinase 2 beta)
- DEFB124 (defensin beta 124)
- SPN (sialophorin)
- JAM2 (junctional adhesion molecule 2)
- C1QBP (complement C1q binding protein)
- LGMN (legumain)
- HMGB1 (high mobility group box 1)
- CX3CL1 (C-X3-C motif chemokine ligand 1)
- ABL1 (ABL proto-oncogene 1, non-receptor tyrosine kinase)
- TRPV4 (transient receptor potential cation channel subfamily V member 4)
- C5AR1 (complement C5a receptor 1)
- CCR2 (C-C motif chemokine receptor 2)
- IL12A (interleukin 12A)
- CCL3 (C-C motif chemokine ligand 3)
- GAS6 (growth arrest specific 6)
- DEFB131A (defensin beta 131A)
- CXCL13 (C-X-C motif chemokine ligand 13)
- DOCK8 (dedicator of cytokinesis 8)
- TREM2 (triggering receptor expressed on myeloid cells 2)
- CCL1 (C-C motif chemokine ligand 1)
- PTK2 (protein tyrosine kinase 2)
- CCR6 (C-C motif chemokine receptor 6)
- MSTN (myostatin)
- FPR2 (formyl peptide receptor 2)
- SPI1 (Spi-1 proto-oncogene)
- CCL4 (C-C motif chemokine ligand 4)
- ASCL2 (achaete-scute family bHLH transcription factor 2)
- CSF1 (colony stimulating factor 1)
